Organism: Mus musculus
Source: miEAA, MNDR precursor

microRNAs (1):
- mmu-mir-155

microRNA set: Burkitt lymphoma
